Organism: Homo sapiens
Source: Rat Genome Database disease ontology annotations
Evidence codes: ISO sequence orthology

Genes annotated directly (1):
- F13A1 (coagulation factor XIII A chain): ISO PMID:12933578

Further genes annotated to more specific terms (12):
AP3D1, ETV6, F2, ITGA2B, KCNC1, LYST, MED12, MRTFB, NBEAL2, PIK3CA, PTPN11, TGFBR2

Disease: Uterine Hemorrhage
Bleeding from blood vessels in the UTERUS, sometimes manifested as vaginal bleeding.
Identifier: DOID:9006889
Synonyms: Uterine Bleeding; Uterine Bleedings; Uterine Hemorrhages; Vaginal Bleeding; Vaginal Bleedings
Parent terms: is a uterine disease; is a Hemorrhage
Child terms with annotated genes: Menorrhagia (11); Metrorrhagia (1)
